AMOTL2 (Homo sapiens): relations recorded in curated interaction databases

AMOTL2 interacts with AMOT (IntAct/DIP/BioGRID) [PMID 16678097, 24255178, 25751139, 32296183]; AMOTL1 (DIP) [PMID 25751139]; ANXA1 (BioGRID) [PMID 33961781]; APEX1 (BioGRID) [PMID 28986522]; BFSP2 (IntAct/BioGRID) [PMID 32296183]; BLZF1 (IntAct/BioGRID) [PMID 25416956]; BRMS1L (IntAct/BioGRID) [PMID 25416956, 32296183]; BYSL (IntAct/BioGRID) [PMID 32296183]; CARD9 (IntAct/BioGRID) [PMID 25416956, 32296183]; CCDC185 (IntAct/BioGRID) [PMID 32296183]; CCDC196 (IntAct/BioGRID) [PMID 32296183]; CCDC57 (IntAct/BioGRID) [PMID 32296183]; CCDC85C (DIP) [PMID 25751139]; CCHCR1 (IntAct/BioGRID) [PMID 25416956, 29892012, 32296183]; CCND3 (IntAct/BioGRID) [PMID 34591612]; CDC37 (IntAct/BioGRID) [PMID 32296183]; CDR2 (IntAct/BioGRID) [PMID 25416956]; CHCHD3 (BioGRID) [PMID 21516116]; CINP (IntAct/BioGRID) [PMID 32296183]; COPS6 (IntAct/BioGRID) [PMID 21145461]; CYTH4 (BioGRID) [PMID 25416956]; DAXX (IntAct/BioGRID) [PMID 32296183]; DDIT3 (IntAct/BioGRID) [PMID 25416956]; DSCAM (IntAct) [PMID 35914814]; DTNB (IntAct/BioGRID) [PMID 32296183].
AMOTL2 interacts with DYNLL1 (IntAct/BioGRID) [PMID 24255178, 25416956, 33961781, 35271311]; DYNLL2 (BioGRID) [PMID 33961781]; DZIP1L (IntAct/BioGRID) [PMID 32296183]; E2F4 (BioGRID) [PMID 35253629]; EIF4E2 (IntAct/BioGRID) [PMID 25416956]; ERP29 (IntAct/BioGRID) [PMID 30021884]; ESR2 (BioGRID) [PMID 29509190]; EZH2 (BioGRID) [PMID 36517590]; FAM168A (BioGRID) [PMID 33961781]; FAM184A (IntAct/BioGRID) [PMID 25416956]; FAM90A1 (IntAct/BioGRID) [PMID 32296183]; FBXO2 (BioGRID) [PMID 33961781]; FBXO7 (BioGRID) [PMID 27503909]; FCRL5 (IntAct/BioGRID) [PMID 32296183]; FXR2 (IntAct/BioGRID/HPRD) [PMID 16189514]; GALNS (BioGRID) [PMID 33961781]; GCC1 (IntAct/BioGRID/HPRD) [PMID 16189514, 31515488]; GNG11 (IntAct/BioGRID/HPRD) [PMID 16189514]; GNG5 (IntAct/BioGRID) [PMID 25416956]; GOLGA2 (IntAct/BioGRID) [PMID 25416956]; GSTM5 (IntAct/BioGRID) [PMID 25416956, 31515488, 32296183]; HECW2 (BioGRID) [PMID 27498087]; HTATIP2 (IntAct/BioGRID) [PMID 28514442, 33961781]; KIF14 (BioGRID) [PMID 31586073]; KIF9 (IntAct/BioGRID) [PMID 32296183].
AMOTL2 interacts with KRT1 (IntAct/BioGRID) [PMID 32296183]; KRT13 (IntAct/BioGRID) [PMID 25416956]; KRT15 (IntAct/BioGRID/HPRD) [PMID 16189514, 25416956]; KRT19 (IntAct/BioGRID) [PMID 25416956]; KRT20 (IntAct/BioGRID/HPRD) [PMID 16189514, 25416956]; KRT31 (IntAct/BioGRID) [PMID 25416956]; KRT38 (IntAct/BioGRID) [PMID 25416956, 33961781]; KRTAP10-5 (IntAct/BioGRID) [PMID 25416956]; KRTAP4-2 (IntAct/BioGRID) [PMID 25416956]; L3MBTL2 (IntAct/BioGRID) [PMID 32296183]; LATS1 (DIP) [PMID 25751139]; LATS2 (DIP/BioGRID) [PMID 21832154, 24255178, 25751139, 26598551, 34404733]; LIN7C (IntAct/BioGRID) [PMID 24255178]; LMNB2 (IntAct/BioGRID) [PMID 32296183]; LMO3 (IntAct/BioGRID) [PMID 32296183]; LMO4 (IntAct/BioGRID) [PMID 25416956]; MAD1L1 (IntAct/BioGRID/HPRD) [PMID 16189514]; MAGEA4 (BioGRID) [PMID 25416956]; MAGI1 (IntAct) [PMID 28514442]; MAGOHB (IntAct/BioGRID/HPRD) [PMID 16189514, 32296183]; MCC (BioGRID) [PMID 33961781]; MFAP1 (IntAct/BioGRID) [PMID 25416956, 32296183]; MKNK1 (BioGRID) [PMID 33961781]; MORF4L2 (IntAct/BioGRID) [PMID 32296183]; MPDZ (IntAct/BioGRID) [PMID 24255178, 33961781].
AMOTL2 interacts with MPP1 (IntAct/BioGRID/HPRD) [PMID 16189514]; MTCL2 (IntAct/BioGRID) [PMID 32296183]; MTMR6 (IntAct/BioGRID) [PMID 25416956]; MTNR1A (IntAct/BioGRID) [PMID 26514267]; MYC (IntAct/BioGRID) [PMID 21150319, 35013218]; MYCN (BioGRID) [PMID 35013218]; MYO5B (IntAct/BioGRID) [PMID 25416956, 32296183]; NDC80 (IntAct/BioGRID/HPRD) [PMID 16189514, 29892012, 31515488]; NEDD4 (BioGRID) [PMID 33961781]; NF2 (IntAct/BioGRID) [PMID 21481793, 24255178, 26549023, 32296183, 33058421, 33961781]; NFIL3 (IntAct/BioGRID) [PMID 21516116, 25416956, 32296183]; NKX2-1 (BioGRID) [PMID 28192407]; NME2 (IntAct) [PMID 24255178]; NME7 (IntAct/BioGRID) [PMID 32296183]; NTAQ1 (IntAct/BioGRID) [PMID 25416956]; NUP62 (BioGRID) [PMID 33961781]; PALS1 (IntAct/BioGRID) [PMID 24255178, 27521426, 28514442, 33961781]; PARD3 (IntAct/BioGRID) [PMID 24255178]; PATJ (IntAct/BioGRID) [PMID 24255178]; PIBF1 (BioGRID) [PMID 32296183]; PKHD1 (BioGRID) [PMID 24255178]; PPP1CA (DIP) [PMID 25751139]; PPP2CA (BioGRID) [PMID 32950569]; PPP2R1A (BioGRID) [PMID 32950569]; PPP2R2A (BioGRID) [PMID 32950569].
AMOTL2 interacts with PRKAA1 (DIP) [PMID 25751139]; PRKAA2 (IntAct/BioGRID) [PMID 32296183]; PRKAG1 (DIP) [PMID 25751139]; PRPF18 (IntAct/BioGRID) [PMID 32296183]; PSMC3 (IntAct/BioGRID) [PMID 24255178, 25416956, 32296183]; PSMD9 (IntAct/BioGRID) [PMID 24255178]; PTPN14 (DIP) [PMID 25751139]; RAD51D (IntAct/BioGRID) [PMID 21516116, 25416956, 25910212, 31515488, 32296183]; RAF1 (IntAct) [PMID 37045861]; RALBP1 (IntAct/BioGRID) [PMID 25416956, 32296183]; RASAL3 (IntAct/BioGRID) [PMID 32296183]; RASSF5 (IntAct/BioGRID) [PMID 25416956]; REST (BioGRID) [PMID 27976729]; RNF123 (BioGRID) [PMID 29676528]; RNF146 (BioGRID) [PMID 27521426]; RNF20 (IntAct/BioGRID) [PMID 25416956, 31515488, 32296183]; RNF40 (IntAct/BioGRID) [PMID 25416956, 32296183]; RNF8 (IntAct/BioGRID) [PMID 32296183]; SAAL1 (BioGRID) [PMID 32296183]; SH3RF2 (IntAct/BioGRID) [PMID 25416956, 31515488, 32296183]; SLC16A11 (IntAct) [PMID 28666119]; SMARCE1 (IntAct/BioGRID) [PMID 25416956, 32296183]; SNRPD2 (IntAct/BioGRID) [PMID 24255178]; SOX2 (IntAct/BioGRID) [PMID 23667531]; SP100 (IntAct/BioGRID) [PMID 25416956].
AMOTL2 interacts with SPAG5 (IntAct/BioGRID) [PMID 25416956]; SPOP (BioGRID) [PMID 28805822]; SPP1 (BioGRID) [PMID 22779921]; TCEA2 (IntAct/BioGRID) [PMID 32296183]; TEAD1 (DIP) [PMID 25751139]; TEAD2 (DIP) [PMID 25751139]; TEAD3 (DIP) [PMID 25751139]; THRA (IntAct/BioGRID) [PMID 25416956, 32296183]; TMCC2 (IntAct/BioGRID) [PMID 25416956]; TNIP2 (BioGRID) [PMID 27609421]; TNKS (BioGRID) [PMID 27521426]; TNKS2 (BioGRID) [PMID 27521426]; TP53BP2 (IntAct/DIP/BioGRID) [PMID 24255178, 25751139]; TRAF2 (IntAct/BioGRID) [PMID 25416956]; TRAPPC10 (IntAct/BioGRID) [PMID 24255178]; TRAPPC14 (IntAct/BioGRID) [PMID 24255178]; TRAPPC3 (IntAct/BioGRID) [PMID 24255178]; TRAPPC9 (IntAct/BioGRID) [PMID 24255178]; TRIM27 (IntAct/BioGRID) [PMID 25416956]; TRIM67 (BioGRID) [PMID 36215168]; TSGA10IP (IntAct/BioGRID) [PMID 32296183]; USP9X (BioGRID) [PMID 26598551, 28720576, 29183995]; VIRMA (BioGRID) [PMID 29507755]; WBP2 (DIP) [PMID 25751139]; WWP1 (BioGRID) [PMID 31340145, 34404733].
AMOTL2 interacts with WWP2 (BioGRID) [PMID 31048545, 33961781]; XPO1 (BioGRID) [PMID 26673895]; YAP1 (IntAct/DIP/BioGRID) [PMID 21832154, 24255178, 24366813, 25751139, 25796446, 26598551 and 4 more]; YES1 (IntAct/BioGRID) [PMID 32296183]; YWHAB (IntAct/BioGRID) [PMID 28514442, 33961781]; YWHAE (DIP/BioGRID) [PMID 25751139, 35271311]; YWHAG (IntAct/BioGRID) [PMID 28514442, 33961781]; YWHAH (IntAct/DIP/BioGRID) [PMID 25751139, 28514442, 33961781]; YWHAQ (IntAct/BioGRID) [PMID 28514442, 33961781]; ZBED1 (IntAct/BioGRID) [PMID 25416956]; ZBTB16 (IntAct/BioGRID) [PMID 32296183]; ZGPAT (IntAct/BioGRID) [PMID 25416956, 26871637].
AMOTL2 is in a complex with AMOT (CORUM) [PMID 16678097]; AMOTL1 (CORUM) [PMID 16678097]; ARHGAP17 (CORUM) [PMID 16678097]; MPDZ (CORUM) [PMID 16678097]; MPP7 (CORUM) [PMID 16678097]; PALS1 (CORUM) [PMID 16678097]; PATJ (CORUM) [PMID 16678097].